Relations of Homo sapiens CBFA2T3 in curated interaction databases, through Pathway Commons

CBFA2T3 interacts with ANKFY1 (DIP) [PMID 27281218]; ARHGEF6 (BioGRID) [PMID 32296183]; ARMC8 (BioGRID) [PMID 33961781]; ATN1 (IntAct) [PMID 16966434]; BCL11B (DIP) [PMID 19497860]; CBFA2T2 (IntAct/DIP/BioGRID/HPRD) [PMID 12242670, 26593974, 27281218, 32296183, 33961781]; CBFB (BioGRID) [PMID 26593974]; CCAR2 (DIP) [PMID 27281218]; CCDC88A (DIP) [PMID 27281218]; CHD3 (DIP) [PMID 19497860]; CHD4 (DIP) [PMID 19497860]; CHRM4 (IntAct/BioGRID) [PMID 28298427]; CRTAP (BioGRID) [PMID 33961781]; CUL3 (BioGRID) [PMID 35563538]; DCAF15 (BioGRID) [PMID 31452512]; EGLN1 (BioGRID) [PMID 25974097]; EPM2AIP1 (BioGRID) [PMID 32296183]; GAS8 (BioGRID) [PMID 32296183]; GATAD2A (BioGRID) [PMID 32296183]; GFI1B (BioGRID) [PMID 26593974]; GID4 (BioGRID) [PMID 33961781]; GID8 (BioGRID) [PMID 33961781]; GMEB2 (IntAct/BioGRID) [PMID 21988832]; GSE1 (BioGRID) [PMID 26593974]; HDAC1 (DIP/BioGRID/HPRD) [PMID 11533236, 12242670, 19497860].
CBFA2T3 interacts with HDAC2 (DIP/BioGRID) [PMID 11533236, 19497860, 26593974]; HDAC3 (BioGRID/HPRD) [PMID 11533236, 12242670]; HDAC6 (BioGRID) [PMID 11533236]; HDAC8 (BioGRID) [PMID 11533236]; HIF1A (BioGRID) [PMID 25974097]; HK1 (BioGRID) [PMID 25974097]; HMG20A (BioGRID) [PMID 26593974]; IRF2BP2 (BioGRID) [PMID 26593974]; JMJD1C (BioGRID) [PMID 26593974]; KDM1A (DIP/BioGRID) [PMID 19497860, 26593974]; LDB1 (DIP/BioGRID/HPRD) [PMID 16407974, 19497860, 26593974]; LDHA (BioGRID) [PMID 25974097]; LYL1 (DIP/BioGRID) [PMID 19497860, 26593974]; MAEA (BioGRID) [PMID 33961781]; MAGED2 (DIP) [PMID 27281218]; MATN2 (IntAct/BioGRID) [PMID 21988832]; MAX (DIP) [PMID 27281218]; MKLN1 (BioGRID) [PMID 33961781]; NCOR1 (BioGRID) [PMID 11533236, 18586123]; PDK1 (BioGRID) [PMID 25974097]; PFKFB3 (BioGRID) [PMID 25974097]; PFKFB4 (BioGRID) [PMID 25974097]; PFKM (BioGRID) [PMID 25974097]; PIN1 (BioGRID) [PMID 32296183]; PLCG1 (BioGRID) [PMID 33961781].
CBFA2T3 interacts with PLXNA3 (IntAct) [PMID 20138877]; PRDM14 (IntAct/DIP/BioGRID) [PMID 27281218, 28514442, 33961781]; PRDM6 (BioGRID) [PMID 33961781]; PRKAR2A (BioGRID/HPRD) [PMID 11823486]; PRKDC (DIP) [PMID 27281218]; RANBP10 (BioGRID) [PMID 33961781]; RANBP9 (BioGRID) [PMID 33961781]; RB1 (DIP) [PMID 19497860]; RCOR1 (DIP) [PMID 19497860]; RCOR3 (BioGRID) [PMID 26593974]; RMND5A (BioGRID) [PMID 33961781]; RNF2 (DIP) [PMID 27281218]; RTN4IP1 (BioGRID) [PMID 32296183]; RUNX1 (DIP/BioGRID/HPRD) [PMID 14703694, 19497860, 22498736, 26593974, 28533407]; RUNX1T1 (BioGRID/HPRD) [PMID 12242670, 14703694, 33961781]; SEC24A (IntAct/BioGRID) [PMID 21988832]; SIN3B (BioGRID) [PMID 18586123]; SS18L2 (BioGRID) [PMID 33961781]; SSBP2 (DIP/BioGRID) [PMID 19497860, 26593974]; SSBP3 (DIP/BioGRID) [PMID 19497860, 26593974]; SSBP4 (BioGRID) [PMID 26593974]; STAT3 (DIP) [PMID 27281218]; STXBP4 (BioGRID) [PMID 33961781]; SYCE3 (BioGRID) [PMID 33961781]; TAL1 (IntAct/DIP/BioGRID/HPRD) [PMID 16407974, 19497860, 26593974].
CBFA2T3 interacts with TCF12 (DIP/BioGRID) [PMID 19497860, 26593974, 33961781]; TCF3 (DIP/BioGRID/HPRD) [PMID 16407974, 19497860, 26593974]; TCF4 (IntAct/BioGRID) [PMID 25609649, 26593974, 28514442, 33961781]; TMF1 (BioGRID) [PMID 33961781]; TRIM33 (IntAct/BioGRID) [PMID 20603019]; VPS37C (BioGRID) [PMID 32296183]; WDR26 (BioGRID) [PMID 33961781]; WWP1 (BioGRID) [PMID 33961781]; YPEL5 (BioGRID) [PMID 33961781]; ZBTB2 (DIP) [PMID 27281218]; ZBTB33 (BioGRID) [PMID 23251453]; ZBTB38 (BioGRID) [PMID 23251453]; ZBTB4 (BioGRID) [PMID 23251453]; ZBTB47 (IntAct/BioGRID) [PMID 20116376, 32296183]; ZMYND19 (BioGRID) [PMID 33961781]; ZNF652 (IntAct/HPRD) [PMID 16966434].